# RP11-53M11.3

Organism: Homo sapiens
Source: miEAA, NPInter mature

microRNAs (1):
hsa-miR-106a-3p
